Organism: Homo sapiens
Source: Enrichr library DepMap WG CRISPR Screens Sanger CellLines 2019
Set type: genes whose CRISPR knockout reduces the fitness of a cancer cell line
Resource: https://depmap.org/

Genes (268):
ACO2, ACTR3C, ADAR, ADH5, AGR3, AKAP19, AKTIP, ANKRD30A, APC, ARHGAP42, ARID4B, ARL3, ARL8B, ATF2, ATP5F1B, ATP5MF, ATP5PB, ATP5PD, BAZ1B, BCAP29, BDP1, BKGD, BMI1, BRMS1, C18orf32,
C1orf87, C9orf85, CCDC107, CCDC152, CCNC, CCNT2, CD300C, CDK4, CENATAC, CENPQ, CEP112, CEP290, CFAP96, CHD4, CIT, CKS2, COA5, COX16, COX4I1, COX6B1, COX6C, COX7C, CRBN, CRHR1, CRISP1,
CSH1, CSH2, CTAG1B, CYCS, DEFB103A, DEFB114, DEFB125, DEFB128, DEFB129, DLD, DLG1, DNAJC9, DYNLT2B, EAPP, EED, ERBB2, ERBB3, F8A3, FAIM, FAR2, FECH, FGFR4, FGG, FOXA1, FPGS,
G6PC2, GATA3, GCA, GFM1, GPR160, GPR176, GSTA2, GSTA5, GYPE, H2AC12, H2AC19, H2AC20, H3C15, HBS1L, HEPN1, HIBCH, HIGD1A, HIGD2A, HMGN5, HNRNPA1, HSF2, HSPE1-MOB4, IDH3A, IKBKG, INTS13,
ISCA1, ITIH1, KDELR3, KDM2A, KDM5B, KMT2D, KRT12, KRTAP22-2, KRTAP4-6, KRTAP5-8, KRTAP9-8, LARP7, LCN8, LEMD2, LETM2, LGI1, LIAS, LIN28B, LOC101059918, LUZP2, LYSMD1, MAP1LC3B, MARS2, MBTPS1, MDH1,
ME1, MICOS10, MMAA, MMGT1, MRPL21, MRPL27, MRPL43, MRPL45, MRPL57, MRPS11, MRPS28, MRPS35, MRPS9, MST1, MT1H, MTMR2, MUC20, NAA16, NAMPT, NDE1, NDUFA11, NDUFA2, NDUFAF1, NDUFB4, NDUFB7,
NDUFC2, NDUFS1, NDUFS3, NDUFS5, NEK2, NFATC2IP, NMI, NRBF2, NT5C3B, NXF1, NXF3, PA2G4, PAF1, PCDHA8, PCGF1, PEX5, PHF20, PIGB, PIGH, PIGY, PIK3C2A, PIK3CA, PLAC9, PLEKHM1, POC1B,
PPIL1, PPP1CA, PPP2CA, PPP6R3, PRDX3, PREPL, PTMA, PTP4A1, PYURF, RBM48, RBM7, RGS13, RING1, RLIM, RMI1, RNPEP, RPAIN, RPGRIP1L, RPL29, RTN4IP1, RUMY4, SART1, SASS6, SCAF11, SCAP,
SCGB1C1, SELENOK, SERINC4, SKA3, SKAP2, SLC31A1, SLC35A3, SLC38A2, SLC39A10, SLC39A12, SLC44A5, SLC4A7, SLC5A12, SMG7, SNX6, SPANXC, SPDEF, STYX, TADA2B, TAS2R50, TBC1D19, TBP, TCAF1, TCEAL7, TCERG1,
TFAM, TFAP2A, TFAP2B, TFDP1, TIMM23, TKTL1, TMED2, TMEM50A, TMEM81, TMPRSS15, TMSB15A, TMSB4Y, TNP1, TOMM7, TRIM61, TRMT10C, TRMT11, TSNAX, TTC19, TUBB4B, TUBB8, TYMS, UBE2D2, UGT1A5, UGT1A9,
UROD, UTP23, VNN2, VPS4B, VPS50, VTA1, WDR74, XCL1, YIPF7, YPEL5, YWHAE, ZBED8L, ZNF141, ZNF213, ZNF267, ZNF429, ZNF527, ZNF98

Gene set: MDA-MB-453
